# hepatitis, fulminant viral, susceptibility to

Organism: Homo sapiens
Source: GenCC gene-disease validity submissions

Genes (1):
- IL18BP (interleukin 18 binding protein): limited (unknown, Labcorp Genetics (formerly Invitae)) PMID:31213488; limited (autosomal recessive, PanelApp Australia) PMID:31213488

Identifier: MONDO:0032809
